notochord outer sheath cell
Danio rerio, ZFIN single-gene phenotypes, by affected structure or process

Cells that  form an epithelial-like sheath around the vacuolated inner notochord cells. Outer cells secrete a thick extracellular perinotochordal basement membrane.

Identifier: ZFA:0005744
Parent terms: is a anatomical entity; is a epithelial cell; part of notochord
Aspect: zebrafish anatomy

Genes whose perturbation gives this phenotype (13):
- abcc6a (ATP binding cassette subfamily C member 6a): (biomineral tissue development increased occurrence) abcc6a<cmg52/cmg52> (AB) ZDB-PUB-220324-3
- cavin1b (caveolae associated protein 1b): (displaced to notochord central region) cavin1b<bns110/bns110>; pd1150Tg; pd1152Tg (EKW) ZDB-PUB-170627-10; (metaplastic) cavin1b<bns110/bns110>; pd1150Tg; pd1152Tg (EKW) ZDB-PUB-170627-10; (increased amount) cavin1b<bns110/bns110>; pd1150Tg; pd1152Tg (EKW) ZDB-PUB-170627-10
- cmn (calymmin): (spatial pattern) cmn<dmh16/+>; hu7478Tg; pd1151Tg ZDB-PUB-200620-24; (spatial pattern) cmn<dmh16/+>; hu7478Tg; pd1151Tg; pd45Tg ZDB-PUB-200620-24; (increased distribution) cmn<dmh16/+>; hu7478Tg; pd1151Tg ZDB-PUB-200620-24; 2 more
- col8a1a (collagen, type VIII, alpha 1a): (disorganized) col8a1a<vu41/vu41> ZDB-PUB-140210-27; (deformed) col8a1a<vu41/vu41> ZDB-PUB-140210-27; (deformed) col8a1a<m531/m531> ZDB-PUB-140210-27; 3 more
- dstyk (dual serine/threonine and tyrosine protein kinase): (curved) dstyk<cq75/cq75>; cq77Tg (AB) ZDB-PUB-200128-2; (spatial pattern) dstyk<cq75/cq75>; cq77Tg (AB) ZDB-PUB-200128-2; (undulate) dstyk<cq75/cq75> (AB) ZDB-PUB-200128-2; 1 more
- enpp1 (ectonucleotide pyrophosphatase/phosphodiesterase 1): (bone mineralization increased occurrence) enpp1<hu4581/hu4581> ZDB-PUB-140608-4; (mineralized) enpp1<hu4581/hu4581> ZDB-PUB-140608-4
- mbtps1 (membrane-bound transcription factor peptidase, site 1): (increased amount) mbtps1<uq28bh/uq28bh>; nz101Tg; y7Tg ZDB-PUB-200826-3
- ngs (notochord granular surface): (proliferative) ngs<la835-2Tg/la835-2Tg> ZDB-PUB-121121-35
- ric1 (RIC1 homolog, RAB6A GEF complex partner 1): (Collagen increased amount) ric1<m715/m715>; nu12Tg (AB) ZDB-PUB-200115-5; (Collagen increased amount) ric1<m713/m713>; nu12Tg (AB) ZDB-PUB-200115-5; (Collagen increased amount) ric1<m641/m641>; nu12Tg (AB) ZDB-PUB-200115-5
- sec23a (Sec23 homolog A, coat complex II component): (increased amount) sec23a<uq22bh/uq22bh>; nz101Tg; y7Tg ZDB-PUB-200826-3
- shox (shox homeobox): (decreased amount) shox<sa41471/+> ZDB-PUB-220920-33; (decreased amount) shox<sa41471/sa41471> ZDB-PUB-220920-33
- sp7 (Sp7 transcription factor): (fibrotic) sp7<hu2790/hu2790> ZDB-PUB-210902-3
- wrn (WRN RecQ like helicase): (decreased amount) wrn<sa34829/sa34829> ZDB-PUB-220920-33; (cell division decreased process quality) wrn<sa34829/sa34829> ZDB-PUB-220920-33; (disorganized) wrn<sa34829/sa34829> ZDB-PUB-220920-33
